Organism: Homo sapiens
Source: Harmonizome dataset GO Biological Process Annotations 2015
Set type: biological process

Genes (7):
- HOXA5 (homeobox A5)
- RFX3 (regulatory factor X3)
- CDKN1A (cyclin dependent kinase inhibitor 1A)
- NKX6-1 (NK6 homeobox 1)
- GPAT4 (glycerol-3-phosphate acyltransferase 4)
- TYMS (thymidylate synthetase)
- HIF1A (hypoxia inducible factor 1 subunit alpha)

Gene list: columnar/cuboidal epithelial cell maturation
The developmental process, independent of morphogenetic (shape) change, that is required for a columna/cuboidal epithelial cell to attain its fully functional state. A columnar/cuboidal epithelial cell is a cell usually found in a two dimensional sheet with a free surface. Columnar/cuboidal epithelial cells take on the shape of a column or cube. (Gene Ontology, GO_0002069)
Link: http://amigo.geneontology.org/amigo/term/GO:0002069
